Relations of Homo sapiens SLC2A13 in MSigDB transcription factor motif sets, through Pathway Commons

SLC2A13 has its expression controlled by ESRRA.